# establishment or maintenance of cell polarity regulating cell shape

Organism: Candida parapsilosis CDC317
Source: Gene Ontology annotations
Aspect: biological process
Evidence codes: IEA electronic annotation

Any cellular process that results in the specification, formation or maintenance of a polarized intracellular organization or cell growth patterns that regulate the shape of a cell.

Genes annotated directly: acts upstream of or within, IEA (6):
- ARC18 (Arc18p)
- BEM1 (phosphatidylinositol-3-phosphate-binding protein)
- CDC24 (Rho family guanine nucleotide exchange factor)
- CDC42 (Rho family GTPase)
- KIN2 (serine/threonine protein kinase)
- RAS1 (Ras family GTPase)

Identifier: GO:0071963
Parent terms: is a establishment or maintenance of cell polarity; is a regulation of cell shape
